# ocular albinism with sensorineural deafness

Organism: Drosophila melanogaster
Source: Alliance of Genome Resources disease annotations
Evidence codes: IEA electronic annotation

An ocular albinism that is characterized by deafness and vestibular dysfunction and has material basis in digenic inheritance of a mutation in the transcription factor gene MITF on chromosome 3p13 and in the tyrosinase TYR gene on chromosome 11q14.3 that MITF regulates.

Associated genes (1):
- Mitf (mitf): implicated via orthology, IEA based on Mitf (Mmu)

Identifier: DOID:0090100
Synonyms: autosomal recessive Waardenburg syndrome type 2, with ocular albinism; autosomal recessive Waardenburg syndrome type II, with ocular albinism; deafness and ocular albinism; digenic Waardenburg syndrome/albinism; digenic Waardenburg syndrome/ocular albinism; digenic Waardenburg syndrome type 2A with ocular albinism
Parent terms: is a ocular albinism 1; is a autosomal dominant disease; is a digenic disease; is a sensorineural hearing loss
